SLCO6A1
Homo sapiens, Enrichr library BioPlex 2017

Set type: proteins that physically interact with the named protein or belong to its complex
Resource: http://bioplex.hms.harvard.edu/

Genes (12):
EDA, RNASE7, ASAH1, SLC9A1, CTSH, HAL, PSMD11, TTYH3, TGM1, LAPTM4B, PTPN1, CPA4
